# xenobiotic transport

Organism: Drosophila melanogaster
Source: Gene Ontology annotations
Aspect: biological process
Evidence codes: IDA direct assay; IEA electronic annotation; ISS sequence or structural similarity

The directed movement of a xenobiotic into, out of or within a cell, or between cells, by means of some agent such as a transporter or pore. A xenobiotic is a compound foreign to the organism exposed to it. It may be synthesized by another organism (like ampicilin) or it can be a synthetic chemical.

Genes annotated directly (5):
- Mdr65 (Multi drug resistance 65): involved in, IDA PMID:19295159; IEA
- Mdr49 (Multi drug resistance 49): involved in, ISS; IEA
- CG10226 (uncharacterized protein): involved in, ISS
- CG7806 (uncharacterized protein): involved in, IEA
- Mdr50 (Multi drug resistance 50): involved in, ISS; IEA

Identifier: GO:0042908
Parent terms: is a transport
Child terms with annotated genes: xenobiotic transmembrane transport (1)
